Ferroptosis drivers, FerrDb: gene and evidence
Organism: Homo sapiens
Each line gives the evidence, then the gene.

Potential positive regulators of ferroptosis [BECN1 promotes Lipid ROS, Lipid ROS promotes Ferroptosis; screened; PMID 27514700] Knockdown inhibits ferroptosis. Overexpression increases ferroptotic cancer cell death [BECN1 inhibits System Xc-, System Xc- promotes GSH, GSH inhibits Lipid ROS, Lipid ROS promotes Ferroptosis; validated; PMID 30057310] Overexpression aggravated isoflurane-induced cell damage by upregulating ferroptosis. This phenomenon was significantly attenuated by silencing of Beclin1 [(Beclin1/SLC7A11) inhibits System Xc-, System Xc- inhibits Ferroptosis; validated; PMID 31650158] Beclin1 haploinsufficiency rescues low ambient temperature-induced cardiac remodeling and contractile dysfunction through inhibition of ferroptosis and mitochondrial injury [BECN1 promotes Ferroptosis; deduced; PMID 33058849] Mechanistically, MSC-ex derived BECN1 promoted HSCs ferroptosis by suppressing xCT-driven GPX4 expression [BECN1 inhibits GPX4, GPX4 inhibits Ferroptosis, BECN1 inhibits SLC7A11, SLC7A11 inhibits Ferroptosis; validated; PMID 35395830] Beclin1 deficiency protects against alcohol-induced ferroptosis and cardiotoxicity [BECN1 promotes Ferroptosis; validated; PMID 36126834] Inhibition of BECN1 expression by NaHS attenuates ferroptosis in cardiomyocytes [BECN1 inhibits SLC7A11, SLC7A11 inhibits Ferroptosis; validated; PMID 36102305] Beclin1 overexpression exacerbates PM2.5-induced ferroptosis by directly binding to SLC7A11 [BECN1 inhibits SLC7A11, SLC7A11 inhibits Ferroptosis; deduced; PMID 36137421] BECN1 silencing relieves sorafenib-triggered ferroptosis in HCC cells [BECN1  inhibits SLC7A11, SLC7A11 inhibits Ferroptosis; validated; PMID 36232407] BECN1 knockdown attenuates Exo-Ox-induced autophagy and ferroptosis [BECN1 promotes Ferroptosis; validated; PMID 37806389] -> BECN1
Potential positive regulators of ferroptosis [MAP1LC3A promotes Lipid ROS, Lipid ROS promotes Ferroptosis; screened; PMID 27514700] -> MAP1LC3A
Potential positive regulators of ferroptosis [GABARAPL2 promotes Lipid ROS, Lipid ROS promotes Ferroptosis; screened; PMID 27514700] -> GABARAPL2
Potential positive regulators of ferroptosis [GABARAPL1 promotes Lipid ROS, Lipid ROS promotes Ferroptosis; screened; PMID 27514700] These results indicated that downregulating GABARAPL1 confers ferroptosis resistance to HCC‐TRC, and upregulating it will recover sensitivity [GABARAPL1 promotes Ferroptosis; validated; PMID 36062307] -> GABARAPL1
Potential positive regulators of ferroptosis [ATG16L1 promotes Lipid ROS, Lipid ROS promotes Ferroptosis; screened; PMID 27514700] The upregulation of ATG16L1 antagonized the inhibitory effect of MGST1 on ferroptosis [ATG16L1 promotes Ferroptosis; validated; PMID 37161854] -> ATG16L1
Potential positive regulators of ferroptosis [WIPI1 promotes Lipid ROS, Lipid ROS promotes Ferroptosis; screened; PMID 27514700] -> WIPI1
Potential positive regulators of ferroptosis [WIPI2 promotes Lipid ROS, Lipid ROS promotes Ferroptosis; screened; PMID 27514700] -> WIPI2
Potential positive regulators of ferroptosis [SNX4 promotes Lipid ROS, Lipid ROS promotes Ferroptosis; screened; PMID 27514700] -> SNX4
Knockout of ATG13 greatly reduced the sensitivity of MEFs to ferropotosis, and reconstituting ATG13 back to these cells restored the ferroptosis sensitivity [ATG13 promotes Lipid ROS, Lipid ROS promotes Ferroptosis; validated; PMID 27514700] -> ATG13
Knockout of ULK2 led to significantly lower levels of erastin-induced ferroptosis in a dose- and time-dependent manner [ULK2 promotes Lipid ROS, Lipid ROS promotes Ferroptosis; validated; PMID 27514700] -> ULK2
p53-mediated activation of SAT1 contributes to ferroptotic cell death in the presence of ROS stress. Knockdown of Sat1 partially rescued ROS-induced ferroptosis [SAT1 promotes ALOX15, ALOX15 promotes Lipid ROS, Lipid ROS promotes Ferroptosis; validated; PMID 27698118] Knockdown of SSAT1 mitigated I/R-induced neuronal ferroptosis in mice [SAT1 promotes ALOX15, ALOX15 promotes Ferroptosis; validated; PMID 35090880] Inhibition of SAT1 alleviates chondrocyte inflammation and ferroptosis by repressing ALOX15 expression and activating the Nrf2 pathway [SAT1 promotes ALOX15, ALOX15 promotes Ferroptosis, SAT1 inhibits Nrf2, Nrf2 inhibits Ferroptosis; validated; PMID 38447596] Furthermore, inhibition of Sat1 has alleviated MIRI via regulating ferroptosis in vitro and in vivo, and overexpression of Sat1 promoted MIRI via activation of ferroptosis [SAT1 promotes MAPK, MAPK promotes ERK, ERK promotes Ferroptosis; validated; PMID 39605920] -> SAT1
Cell death in activated EGFR mutant cells occurs by ferroptosis. Inhibiting EGFR and MAPK signaling rescued cell viability following cystine withdrawal [EGFR promotes MAPK, MAPK promotes Ferroptosis; validated; PMID 28297659] Oncogenic RTKs promote ferroptosis via c-Myc mediated upregulation of ACSL4 [EGFR promotes c-Myc, c-Myc promotes ACSL4, ACSL4 promotes Ferroptosis; validated; PMID 39604370] -> EGFR
Inhibiting EGFR and MAPK signaling rescued cell viability following cystine withdrawal [MAPK inhibits GPX4, GPX4 inhibits Lipid ROS, MAPK promotes NOX4, NOX4 promotes H2O2, H2O2 promotes Lipid ROS, Lipid ROS promotes Ferroptosis; validated; PMID 28297659] ERK1/2 inhibitors inhibited t-BHP-induced ferroptosis. t-BHP treatment significantly increased the protein expression of p-ERK [MAPK3 promotes Lipid ROS, Lipid ROS promotes Ferroptosis; validated; PMID 29330409] Moreover, ERK1/2 pharmacological inhibition with SCH772984 prevented erastin‑induced ferroptosis in the starved Panc‑1, Su.86.86 and T3M4 cells [MAPK3 promotes Ferroptosis; validated; PMID 35514314] Up-regulation of p-ERK1/2 induced by CdTe QDs prompted ferritinophagy and ferroptosis in RAW264.7 macrophages [MAPK3 inhibits FTH1, FTH1 inhibits Ferroptosis; validated; PMID 35525219] -> MAPK3
Inhibiting EGFR and MAPK signaling rescued cell viability following cystine withdrawal [MAPK inhibits GPX4, GPX4 inhibits Lipid ROS, MAPK promotes NOX4, NOX4 promotes H2O2, H2O2 promotes Lipid ROS, Lipid ROS promotes Ferroptosis; validated; PMID 28297659] ERK1/2 inhibitors inhibited t-BHP-induced ferroptosis. t-BHP treatment significantly increased the protein expression of p-ERK [MAPK1 promotes Lipid ROS, Lipid ROS promotes Ferroptosis; validated; PMID 29330409] Moreover, ERK1/2 pharmacological inhibition with SCH772984 prevented erastin‑induced ferroptosis in the starved Panc‑1, Su.86.86 and T3M4 cells [MAPK1 promotes Ferroptosis; validated; PMID 35514314] Up-regulation of p-ERK1/2 induced by CdTe QDs prompted ferritinophagy and ferroptosis in RAW264.7 macrophages [MAPK1 inhibits FTH1, FTH1 inhibits Ferroptosis; validated; PMID 35525219] -> MAPK1
BID deletion prevents erastin- and glutamate-induced cell death. BID inhibition inhibited erastin-induced ferroptosis [BID promotes Ferroptosis; validated; PMID 28384611] -> BID
Knockout of ZEB1 prevents cell death induced by GPX4 inhibition [ZEB1 promotes Lipid ROS, Lipid ROS promotes Ferroptosis; validated; PMID 28678785] CDH1 silencing or ZEB1 overexpression increased the susceptibility to ferroptosis, whereas CDH overexpression or ZEB1 silencing decreased the susceptibility, in vitro and in vivo [ZEB1 promotes Ferroptosis; validated; PMID 32896720] O-GlcNAcylation of ZEB1 facilitated mesenchymal pancreatic cancer cell ferroptosis [ZEB1 promotes FASN-FADS2, FASN-FADS2 promotes Ferroptosis; validated; PMID 35844792] -> ZEB1
Required for ferroptosis in TP53-deficient CRC cells [DPP4 promotes Lipid ROS, Lipid ROS promotes Ferroptosis; validated; PMID 28813679] -> DPP4
Combination of ARF induction and ROS treatment induced ferroptotic cell death. Knockdown of endogenous ARF protected cells from ROS-induced cell death [CDKN2A inhibits NFE2L2, NFE2L2 promotes SLC7A11, SLC7A11 inhibits Ferroptosis, CDKN2A promotes p53, p53 inhibits SLC7A11, SLC7A11 inhibits Ferroptosis; validated; PMID 28985506] -> CDKN2A
Elevated levels of PEBP1 resulted in increased sensitivity of HK2 cells to RSL3 whereas lowered contents of PEBP1 in HAEC and HT22 cells were associated with decreased sensitivity to ferroptosis [(PEBP1/15LO) promotes Ferroptosis; validated; PMID 29053969] We found that PEBP1 KO HT22 cells demonstrated very high resistance to RSL3-induced ferroptosis compared with wild-type control cells [PEBP1 promotes Ferroptosis; validated; PMID 32513718] PEBP1 induced ferroptosis in LUAD [PEBP1 promotes Ferroptosis; validated; PMID 38996537] -> PEBP1
Expression of SOCS1 sensitized cells to ferroptosis inducer. This effect of SOCS1 was efficiently blocked by ferroptosis inhibitor. Expression of SOCS1 reduced the levels of GSH, explaining in part its ability to sensitize cells to ferroptosis [SOCS1 promotes p53, p53 inhibits SLC7A11, SLC7A11 promotes GSH, GSH inhibits Ferroptosis; validated; PMID 29081404] SOCS1 acts as a ferroptosis driver to inhibit the progression and chemotherapy resistance of triple-negative breast cancer [SOCS1 inhibits GPX4, GPX4 inhibits Ferroptosis; validated; PMID 37665951] -> SOCS1
CDO1 suppression contributes to ferroptosis resistance [CDO1 inhibits GPX4, GPX4 inhibits Ferroptosis; validated; PMID 29144989] CDO1 knockdown inhibited ferroptosis in EC cells [CDO1 promotes Ferroptosis; validated; PMID 39159808] -> CDO1
Erastin-induced ferroptosis was restrained when c-Myb was suppressed [MYB promotes CDO1, CDO1 inhibits GPX4, GPX4 inhibits Ferroptosis; validated; PMID 29144989] -> MYB
JNK1/2 inhibitors inhibited t-BHP-induced ferroptosis. t-BHP treatment significantly increased the protein expression of p-JNK [MAPK8 promotes Lipid ROS, Lipid ROS promotes Ferroptosis; validated; PMID 29330409] Knockdown of JNK results in loss of SAS‑induced cell proliferation inhibition and cell death [MAPK8 promotes Ferroptosis; validated; PMID 32782585] In starved pancreatic cancer cells, JNK activation elevates erastin‑induced ferroptosis [MAPK8 promotes Ferroptosis; validated; PMID 35514314] Depletion of IRE1 or JNK reduces ferroptosis in mice after I/R and HK-2 cells after H/R [MAPK8 promotes Ferroptosis; validated; PMID 36091771] -> MAPK8
JNK1/2 inhibitors inhibited t-BHP-induced ferroptosis. t-BHP treatment significantly increased the protein expression of p-JNK [MAPK9 promotes Lipid ROS, Lipid ROS promotes Ferroptosis; validated; PMID 29330409] -> MAPK9
CHAC1 degradation of GSH might enhance cystine-starvation-induced cell death [CHAC1 inhibits GSH, GSH inhibits Ferroptosis; validated; PMID 29383104] CHAC1 promotes ferroptosis [CHAC1 inhibits GSH, GSH inhibits Ferroptosis; validated; PMID 34345279] CHAC1 as a Novel Contributor of Ferroptosis in Retinal Pigment Epithelial Cells with Oxidative Damage [CHAC1 promotes Ferroptosis; validated; PMID 36675091] CHAC1 promotes cell ferroptosis and enhances radiation sensitivity in thyroid carcinoma [CHAC1 promotes PTGS2, PTGS2 promotes Ferroptosis; validated; PMID 38247333] CHAC1 induced by cystine deprivation accelerates GSH depletion and facilitates ferroptosis [CHAC1 promotes (GCN2/eIF2α/ATF4), (GCN2/eIF2α/ATF4) promotes Ferroptosis; validated; PMID 37553341] CHAC1 exacerbated ferroptosis and apoptosis by enhancing oxidative stress in LPS-induced HK-2 cells [CHAC1 inhibits GPx4, GPx4 inhibits ACSL4, ACSL4 promotes Ferroptosis; validated; PMID 36916093] -> CHAC1
